miR-17-5p/20-5p/93-5p/106-5p/519-3p (seed AAAGUGC)
Homo sapiens, TargetScanHuman 8.0

Members: hsa-miR-106a-5p AAAAGUGCUUACAGUGCAGGUAG; hsa-miR-106b-5p UAAAGUGCUGACAGUGCAGAU; hsa-miR-17-5p CAAAGUGCUUACAGUGCAGGUAG; hsa-miR-20a-5p UAAAGUGCUUAUAGUGCAGGUAG; hsa-miR-20b-5p CAAAGUGCUCAUAGUGCAGGUAG; hsa-miR-519d-3p CAAAGUGCCUCCCUUUAGAGUG; hsa-miR-526b-3p GAAAGUGCUUCCUUUUAGAGGC; hsa-miR-93-5p CAAAGUGCUGUUCGUGCAGGUAG

Method: default predictions from seed matches in 3' UTRs; a lower score predicts stronger repression

Cumulative weighted context++ score -0.4 or lower (149):
AGFG2, AKTIP, ANKRD52, APCDD1, ARHGAP12, ARID4A, ARID4B, ATG16L1, BAMBI, BMPR2, BRMS1L, BTBD10, BTG3, CABCOCO1, CAMK2N1, CAMK2N2, CAPRIN2, CCL1, CCNG2, CD69, CDC37L1, CDKN1A, CENPQ, CEP128, CFL2,
CHRM2, CLIP4, CMTR2, COX8C, CROT, CRYBG3, CTDSPL, CTSA, CXCL8, CYBRD1, DDHD1, DDIAS, DENND10, DERL2, DUSP2, DYNC1LI2, E2F1, E2F5, EGLN3, EMSY, ENPP5, EPHA4, EZH1, F3, FAM219B,
FBXL5, FBXO48, FCHO2, FGD4, FICD, FJX1, FOXJ3, FYCO1, GLIS3, GPR137B, GPR137C, GPR6, GUCY1A1, HAUS8, HBP1, HOXB13, IRF9, ITPRIPL2, JPT1, KCNK10, KIF23, KLHL2, LIMA1, MAP3K2, MAPRE3,
MARCHF4, MASTL, MIMS1, MYT1L, NABP1, NAGK, NKIRAS1, NPAS2, NPLOC4, NR4A2, NR4A3, NTN4, NUP35, OPCML, OSM, PBX3, PDCD1LG2, PFKP, PFN2, PKD2, PKIA, PLEKHA3, PLSCR4, POLR3G, PON2,
PPP3R1, PRR15, PRRG1, PTHLH, PTPDC1, PXK, RAB22A, RASL11B, RBM24, RGMA, RGMB, RHOC, RNF128, RRAGD, RSRP1, RUFY2, SACS, SAMD12, SEMA4B, SERP1, SLC17A7, SLC24A2, SLITRK3, SMOC1, SQSTM1,
STAT3, STK17B, TBC1D17, TBC1D20, TGFBR2, TIMM17A, TMCC1, TMEM100, TNFRSF21, TOPORS, TRAPPC14, TRIM3, UBC, UEVLD, URI1, VASH2, VLDLR, VSX1, ZBTB7A, ZFAND4, ZFP3, ZNF367, ZNF800, ZNFX1

Score from -0.4 to -0.2 (543):
ABHD2, ABHD5, ABL2, ACER2, ADAM9, ADGRD1, AEN, AHNAK, AL163636.6, AMER2, ANKFY1, ANKRD13C, ANKRD50, ANKRD9, ANO6, APP, ARAP2, ARHGAP1, ARHGAP42, ARHGEF10, ARHGEF28, ARHGEF3, ARL4A, ARL4C, ATAD2,
ATE1, ATG2B, ATP1A2, ATXN1, ATXN1L, B3GALT2, B4GALT6, BAHD1, BCL11B, BCL2L2, BHLHE41, BICC1, BNC2, BNIP2, BTBD7, C2CD2, C2orf69, C3orf38, C6orf120, CABLES1, CADM2, CALD1, CC2D1A, CCDC25, CCDC71L,
CCND1, CD274, CDC23, CDC40, CDCA3, CENPO, CEP120, CEP57, CEP97, CHAF1A, CHD9, CHIC1, CLOCK, CMKLR1, CMPK1, CNGB3, CNN1, CNOT12, CNOT6L, CNOT7, COQ2, CORO2B, COX7A2L, CPEB3, CREBRF,
CRIM1, CRK, CRY2, CSGALNACT1, CSNK1A1, CSNK1G1, CXCL14, CYP2U1, DAB2, DAZAP2, DCAF8, DCUN1D3, DDX5, DENND5B, DGKH, DIP2A, DMRTA2, DNAJB6, DNAJB9, DNAJC16, DNAJC27, DPYSL2, DPYSL5, DRD1, E2F2,
EEIG1, EFCAB14, EGLN1, EGR2, EIF4G2, EIF4H, ELK3, ELK4, ENTREP2, EPHA5, EPHA7, ERBB3, EREG, ERI1, ESR1, ETV1, FAM117B, FAM13A, FAM13C, FAM199X, FAM222B, FAM3C, FASTK, FBXO21, FBXO31,
FBXO39, FBXW11, FEM1C, FGD5, FIBIN, FITM2, FNBP1L, FOXB1, FOXF1, FOXJ2, FOXL2, FOXQ1, FRMD4A, FRMD4B, FRMD6, FRRS1L, FRS2, FURIN, FZD3, GAB1, GBF1, GDF11, GINM1, GINS1, GJA1,
GMCL1, GNB5, GNS, GOLGA1, GPR63, HABP4, HAS2, HECTD2, HIF1A, HLF, HMBOX1, HMGA2, HMGB3, HOXA2, HPS5, HS3ST5, HSPA8, HTR2A, HYCC2, IGF2BP1, IL25, INTS6, IPO7, IQSEC1, IRF1,
ISM1, ITGB8, JAK1, KAT2B, KATNAL1, KCNB1, KCNJ10, KDM2A, KIAA0513, KIF5A, KIRREL1, KLF10, KLF12, KLF3, KLHL15, KLHL20, KLHL28, KMT2A, KMT2B, KPNA2, KPNA5, KRT81, L3MBTL3, LAMA3, LAMP1,
LAMP5, LAPTM4A, LASP1, LCOR, LDLR, LDLRAP1, LHX6, LHX8, LIF, LIN52, LMO3, LPGAT1, LRCH1, LRIG1, LRRC20, LRRC55, LYPD6, LZIC, MAP3K11, MAP3K12, MAP3K3, MAP3K5, MAP3K8, MAP3K9, MAP7,
MAPK1, MAPRE1, MARCHF8, MAT2B, MED12L, MED17, METAP1, MEX3D, MFAP3L, MFN2, MICOS10-NBL1, MIDN, MINK1, MKNK2, MKRN1, MMP2, MMP24, MOSMO, MRTFB, MSL1, MSMO1, MTF1, MTMR3, MTURN, MXI1,
MYCN, MYO1D, NAA30, NANOS1, NAPEPLD, NBL1, NCEH1, NCKAP5, NCOA3, NEDD4L, NEK10, NEK9, NETO2, NEUROG1, NEUROG2, NEUROG3, NHLH1, NHLRC3, NHSL3, NIBAN1, NKX6-1, NOL4, NPAT, NPM1, NRBP1,
NRSN1, NTNG1, NUBP1, ORAI1, ORMDL3, OSBPL5, OSR1, OSTM1, OTUD1, OXR1, PAF1, PAFAH1B2, PAFAH2, PAK3, PAK5, PANK3, PANX2, PARD6B, PARP6, PCDHA1, PCDHA10, PCDHA11, PCDHA12, PCDHA13, PCDHA2,
PCDHA3, PCDHA4, PCDHA5, PCDHA6, PCDHA7, PCDHA8, PCDHA9, PCDHAC1, PCDHAC2, PCNP, PDE3B, PDGFRA, PEX5L, PFKFB3, PGBD5, PGP, PHF1, PHTF2, PIP4K2A, PITPNA, PLEKHA7, PLEKHM1, PLEKHO2, POC1B-GALNT4, POLQ,
POPDC1, POU6F1, POU6F2, PPARA, PPP1R15B, PPP1R21, PPP1R3B, PPP2R2A, PPP6C, PRDM6, PRKACB, PRR16, PRRG4, PRRX1, PSD, PTEN, PTGR3, PTPN3, PTPN4, PURB, PXYLP1, QKI, QTMAN, RAB11FIP1, RAB12,
RABEP1, RAD23B, RAP2C, RAPGEF4, RAPGEFL1, RASSF2, RBBP7, RBL1, RBL2, RBMS1, REEP3, REST, RETREG2, RETREG3, RGL1, RGS17, RGS9BP, RLIM, RND3, RNF145, RNF2, RNF38, RNF6, RORA, RORC,
RPA2, RPS6KA1, RPS6KA5, RRM2, RSBN1, RSRC2, RUNX3, S1PR1, SAMTOR, SAR1B, SCAMP2, SCAMP5, SCN1A, SCN2A, SDC2, SERTAD2, SGTB, SH2D5, SH3PXD2A, SHOC2, SIK1, SINHCAF, SKOR1, SLAIN2, SLC11A1,
SLC16A12, SLC16A6, SLC16A9, SLC22A23, SLC25A27, SLC25A51, SLC29A2, SLC2A4, SLC39A6, SLC41A1, SLC45A4, SLC46A3, SLC67A2, SLC6A5, SLITRK2, SMAD5, SMAD7, SMIM14, SMOC2, SNTB2, SNTG1, SNX12, SOBP, SOCS6, SOS1,
SOWAHC, SOX4, SP9, SPOPL, SRPK2, SS18L1, SSX2IP, ST6GALNAC3, ST6GALNAC6, ST8SIA2, STARD4, STC1, STK11, STK38, STRIP2, STX6, SUCO, SUMF1, SYNE1, SYTL4, TAFA1, TAGAP, TANC1, TAOK1, TAOK2,
TAOK3, TBC1D10C, TBC1D15, TBC1D8B, TBCEL, TCF4, TCF7L1, TET3, TGFB1I1, THRA, TIMP2, TLE4, TMED8, TMEM123, TMEM127, TMEM25, TMEM64, TMUB2, TMX3, TNFAIP1, TNFSF11, TNKS2, TP73, TPRG1L, TRIM37,
TRIM66, TRIM8, TRIP10, TRIP11, TRPM3, TRPV6, TSG101, TSHZ3, TTC39C, TTPAL, TWF1, TXLNA, TXNIP, UBE2W, UBE3C, UBXN2A, UCP3, ULK1, UNC80, UNK, UNKL, USP24, USP28, USP3, USP46,
UTS2B, UXS1, VANGL1, VPS13C, VPS26A, WAC, WASF3, WDR37, WEE1, WFS1, XRN1, YES1, YOD1, YPEL2, YPEL4, ZBTB18, ZBTB33, ZBTB37, ZBTB4, ZBTB41, ZBTB43, ZBTB47, ZBTB9, ZC3H12C, ZDHHC1,
ZFP91, ZFPM2, ZFYVE26, ZFYVE9, ZHX2, ZNF148, ZNF2, ZNF202, ZNF217, ZNF362, ZNF385A, ZNF512B, ZNF597, ZNF697, ZNF70, ZNF704, ZNF827, ZXDA

Score weaker than -0.2, or not scored (693):
AAK1, ABCA1, ABCG4, ABI1, ACAP2, ACBD5, ACIN1, ACSF2, ACSL4, ACTR1A, ACVR1B, ACVRL1, ADAMTS5, ADAMTSL2, ADAR, ADIPOR2, ADRA1B, AFF1, AFF4, AFG1L, AGO1, AGO3, AHCTF1, AHRR, AJAP1,
AJUBA, AK4, AKAP11, AKAP13, AKAP9, AKT3, ALG3, ALX4, ANKH, ANKIB1, ANKRD12, ANKRD17, ANKRD28, ANKRD29, ANKRD33B, AP2B1, AP3D1, APBB2, APPL1, ARHGAP26, ARHGAP31, ARHGAP35, ARHGEF11, ARHGEF18, ARHGEF7,
ARL1, ARL5A, ARMC8, ARSJ, ASF1A, ASXL2, ASXL3, ATG14, ATG2A, ATG7, ATL3, ATOH1, ATOH8, ATP11A, ATP2B2, ATXN7L1, BAG2, BBX, BCL2L11, BCL6, BCR, BECN1, BICD2, BICRAL, BID,
BMP2, BMP2K, BNIP3L, BRD4, BRWD1, BTG1, BTG2, BZW1, C15orf61, C3orf70, C6orf62, CACUL1, CAMTA2, CANT1, CAPN15, CAPN7, CAPRIN1, CASP9, CBX8, CCDC144A, CCDC50, CCND2, CCNJ, CCNT2, CCSER2,
CD226, CDCA7, CDH19, CDH24, CDK6, CELF2, CELSR2, CEP170, CERCAM, CERS6, CHD2, CHD5, CHST7, CIC, CIT, CLUH, CMTM4, CNNM2, CNNM3, COL19A1, COL4A1, COL4A3, COX20, CRAMP1, CREB1,
CREB5, CRIPT, CRTC3, CSF1, CSRNP3, CTDSPL2, CUL3, CYB561D1, CYP26B1, DAB1, DCBLD2, DEDD, DENND11, DGKQ, DIP2C, DLGAP2, DNAJC15, DNAJC28, DNAL1, DNM2, DOCK4, DOK6, DORIP1, DPF3, DPP3,
DSG4, DSTYK, DUSP8, DYNLT5, DYRK1A, DYRK2, E2F3, EDA2R, EEA1, EFNB1, EFNB2, EGFR, EIF2S1, EIF4E, EIF5A2, EIF5B, ELAVL2, ELOA, ELOVL6, ENTPD4, EPAS1, EPGN, EPHB4, ERC1, ERMP1,
ERO1B, EXPH5, EXT1, FAF2, FAIM2, FAM117A, FAM131B, FAM168A, FAM177A1, FAM216B, FAT2, FAT3, FAT4, FBXL3, FBXO10, FBXO28, FBXO41, FEM1B, FGD1, FGF12, FGF4, FGF5, FHIP2A, FHIP2B, FIGN,
FLT1, FMNL3, FNBP4, FNDC3A, FNDC3B, FOXA1, FOXK2, FRK, FRZB, FSD1L, FSTL4, FXR1, FYN, FZD4, G3BP1, GABBR2, GAD2, GALNT10, GAN, GAREM1, GATAD2B, GCNT4, GDA, GGCX, GID4,
GIGYF1, GIT2, GMPR, GNA11, GOSR1, GPC6, GPD2, GPLD1, GPR157, GPR37, GPR37L1, GRHL2, GRIK1-AS2, GRIN2B, GXYLT1, HAPSTR1, HCN4, HDAC4, HECA, HEG1, HIVEP3, HOOK3, HOXD11, HP1BP3, HS2ST1,
HS3ST3A1, ICMT, IGSF10, IKZF4, IL17RD, IL1RAP, IL1RAPL1, IL6ST, INO80, INO80D, IP6K1, IPCEF1, IPMK, IPO9, IQSEC2, IRF2BP2, ISM2, ITCH, ITFG1, ITGA4, ITGB6, ITPKB, JAZF1, JCAD, JOSD1,
KCNMB3, KCNRG, KCNS2, KDM6B, KIAA0232, KIAA1671, KIF1B, KIF26B, KIF3B, KLF11, KLF9, KLHL36, KLHL8, KMT2C, KMT5B, KPNA3, KPNA4, LAMTOR1, LDLRAD3, LHX4, LHX9, LIMK1, LITAF, LLPH, LRATD2,
LRP12, LRP1B, LRP8, LRRC40, LUZP1, LYSMD3, LYST, M6PR, MAGOHB, MAK16, MALSU1, MAP3K1, MAPK1IP1L, MAPK4, MARCHF1, MARCHF6, MARK4, MAST3, MBD2, MBD5, MBNL3, MBTPS1, MCC, MCF2L, MCL1,
MCM3, MECP2, MED6, MFN1, MICAL3, MID1, MIER2, MIER3, MKLN1, MLLT1, MLLT6, MORF4L1, MOSPD2, MPDZ, MTERF4, MTSS2, MXD1, MYCL, MYLIP, MYNN, MYO5B, MYO9A, NACC2, NAV2, NBEA,
NBEAL1, NBEAL2, NCOR1, NDEL1, NEURL1B, NEUROD2, NFAT5, NFIB, NFIC, NHS, NIBAN2, NIN, NKX2-2, NKX3-2, NPAS3, NR2C2, NRIP3, NSD2, NSD3, NTN1, NUFIP2, OCRL, OGA, ONECUT3, OTUD3,
OTUD4, PAFAH1B1, PALLD, PCMTD1, PCYT1B, PDE1B, PDGFB, PDK3, PDLIM5, PDPR, PDS5A, PEAK1, PER1, PGM2L1, PHAF1, PHC3, PHF6, PHIP, PHLPP2, PIGH, PIK3R1, PIKFYVE, PIP4K2C, PKD1, PKN2,
PKNOX1, PLAG1, PLAGL2, PLCB1, PLCXD3, PLEKHA8, PLPPR5, PLS1, PLXDC2, PLXNA1, POFUT1, PPARD, PPARGC1B, PPM1A, PPP1R3G, PPP2CA, PPP4R1L, PPP6R1, PPP6R2, PPP6R3, PRDM10, PRDM12, PREX1, PRR12, PRR14L,
PSEN1, PSMB5, PTBP1, PTCHD1, PTGDR, PTGFRN, PTPN21, PTPRD, PTPRJ, PURA, PURG, QNG1, RAB10, RAB11FIP4, RAB11FIP5, RAB21, RAB30, RAB5B, RAB8B, RACGAP1, RAPGEF1, RAPGEF2, RAPGEF5, RAPH1, RARB,
RASA2, RASD1, RASGEF1A, RASGRF2, RASSF3, RB1, RB1CC1, RBM15B, RBM20, RBMS2, RCOR1, REPS2, REV3L, RGS4, RHO, RIMKLA, RIMS2, RNF13, RNF150, RNF217, RNF4, ROCK2, RORB, RPP14, RPS6KA2,
RPS6KA3, RPS6KA4, RPS6KA6, RUBCN, RUNDC1, RUNX1, RYBP, SACK1F, SALL1, SALL3, SAMD8, SASH1, SATB1, SCD5, SCML2, SCN2B, SCRT2, SEMA4G, SEMA5A, SEMA7A, SENP5, SEPTIN2, SEPTIN7, SESN2, SESN3,
SETD7, SFMBT1, SFXN5, SH3BP5, SHANK2, SHF, SHISA6, SIK2, SIN3B, SIPA1L3, SIRPA, SIRT7, SKI, SKIDA1, SLC1A2, SLC24A4, SLC25A36, SLC25A44, SLC2A8, SLC30A1, SLC30A3, SLC30A5, SLC30A7, SLC33A1, SLC35F3,
SLC36A1, SLC38A1, SLC39A9, SLC40A1, SLC48A1, SLC49A4, SLC4A4, SLC4A7, SLC5A3, SLC6A9, SLC71A1, SLC7A2, SLC9A2, SLK, SMAD1, SMAD6, SMTNL2, SMURF1, SNX16, SNX21, SNX8, SNX9, SOCS7, SORL1, SP8,
SPRED1, SPRY4, SPTY2D1, SRCIN1, SRGAP1, SRGAP3, SRI, SRSF12, SSH1, ST3GAL1, ST8SIA3, STEEP1, STK11IP, STRBP, STXBP5, STYX, SULF1, SUSD6, SV2B, SYAP1, SYNCRIP, SYNE2, SYNM, SYT7, TACC1,
TADA2B, TAL1, TANC2, TBC1D2, TBC1D9, TBL1X, TBX3, TCF21, TENM1, TENT5C, TET1, TET2, TGFBRAP1, TGOLN2, THBS2, THRB, TIAM1, TIMM8B, TIPARP, TLR4, TMBIM6, TMEM131L, TMEM132B, TMEM167A, TMEM168,
TMEM200C, TMEM231, TMEM245, TMEM50B, TMTC1, TNRC6A, TNRC6B, TNRC6C, TNS1, TOLLIP, TP53INP1, TP53INP2, TPPP, TRAPPC10, TRIM32, TRIM36, TRIM44, TRIM71, TRIOBP, TROAP, TRPC4, TRPS1, TSC22D2, TSKU, TSPAN9,
TSR1, TTC7A, TTC9, TUSC2, TVP23B, TWIST1, U2SURP, UBASH3A, UBASH3B, UBE2B, UBE2J1, UBE2Q2, UBE2QL1, UBFD1, UBN2, UBR5, UGDH, UHMK1, UPF3A, URGCP, USF3, USP31, USP32, USP37, USP47,
USP53, USP6, UTP25, VASP, VAV2, VEGFA, VPS13A, VTI1A, VWA7, WDFY2, WDFY3, WDR82, WIPF2, WNK1, WNK3, WNT9B, WWC2, XIAP, XKR4, XRRA1, YPEL1, YTHDF3, ZBTB14, ZBTB20, ZBTB21,
ZBTB44, ZBTB6, ZBTB8A, ZC3H7B, ZDHHC8, ZDHHC9, ZFYVE16, ZNF236, ZNF25, ZNF280B, ZNF532, ZNF618, ZNF652, ZNF703, ZNF74, ZNF805, ZRANB1, ZSCAN25
